GAMG
Homo sapiens, Harmonizome dataset GDSC Cell Line Gene Expression Profiles

Human glioblastoma cell line. (BRENDA Tissue and Enzyme Source Ontology, BTO_0004860)

Set type: cell line
Association: gene-cell line associations by differential expression of gene across cell lines
Measurement: gene expression by microarray

High expression (103):
ECE1, B4GALT7, ACOX3, CTSA, NUDT18, MAN1B1, FLOT1, MICA, WDR13, PLIN1, CDC25B, PIGG, POFUT2, SLC39A14, MAN2B2, TEX264, TNIP1, PIGO, SCAP, CSF1, EMD, ZDHHC24, WTAP, CTSD, IQSEC2,
PIGT, TMEM132A, SEMA4F, PORCN, TCF21, SPAG4, POMGNT1, SMAD3, DAO, GFPT2, CD151, HEXB, TFE3, NPR2, G6PC3, BMP1, PLOD1, ITGA3, LHFPL2, EPPIN, HPCAL1, S100A3, GSDME, PSMD2, SYNJ2,
FLNA, TCEA2, PINK1, SIGLEC15, ABCB9, RAB31, CREB3, MAPKAPK3, C1QTNF1, WBP2, AHR, NAGLU, BSDC1, ABCF3, XYLT2, SIL1, SMPX, PADI4, PTPRO, CADM1, FPR1, LRRN3, HYAL2, ITPR3, TMEM80,
ALG3, STC1, B4GALT5, LBP, NDST1, GANAB, MYF6, NSFL1C, URGCP, DHDDS, TESK1, WNT5A, MXRA5, IGF2R, CDK20, YKT6, CHMP6, TAFAZZIN, ZBED1, B3GNT1, IKBKG, MAPK3, P4HA2, BCAP31, PRAF2,
SLC25A37, GPR107, SLCO2B1

Low expression (104):
PARP1 ZNF544 NR1H3 CREBZF KLF5 NFYA GRSF1 ZNF146 AP1G2 GTF2A1 TMEM126B MARCKSL1 CHRNA6 RBBP9 XDH QRSL1 CREB1 ZC3H7A OTUD4 ZFAND1 ZNF473 KCTD15 PUS7L LRCH1 SMARCA4
POLR3C CNTNAP2 CREBBP SNRPE ISG20L2 SMC6 ZNF37BP RPS19 MASP1 CCDC88C RBBP6 CRABP2 GTPBP4 TFB2M PANK3 ISYNA1 CPAP TLL1 RPS3A HNRNPC RBM34 MYL4 RPRD1A GALC GRM6
RMND5A ATP5F1C NOX5 H1-4 PDE1C EPHA4 CXXC4 RPS24 RPS27A AMD1 WDR37 FMO5 COX10 RPL10A RBM26 MOAP1 IGHV1-69 ILF2 CIAO1 HAO2 DLG3 PPP5C LARP4B CWF19L1 SMNDC1
DARS2 DLEU2 CYP27B1 PRORP DUOX1 CYP1A2 PPP4R3A RPL6 ZNF614 NCOA4 PDSS1 H3C10 WDR33 UBE2Q1 TCF3 STAT6 OPHN1 ZC3H14 TAF1D YY2 NOAZFP WDR26 CLCN5 CUZD1 ANKH
CSTF3 HNRNPM CLK1 RPL13A
